Organism: Homo sapiens
Source: ChEA3 tissue library, heart
Content: genes co-expressed with the factor in samples of this tissue

Co-expressed genes (300):
ERCC6L CEP78 GPR135 RP11-477G18.1 DRICH1 BAK1P1 IRAK2 ZFP30 RWDD2A GPATCH3 TRIM11 NOXA1 GPAA1P2 POLR2H ZNF747 SLC39A9 GNRHR2 AC005154.7 SEC23B TBL1X MRRF CERS4 NUP43 RXYLT1 CSF2RB
ZC3H18 HOMER3 NSMCE1 NAE1 KANSL1L ACAD10 RP11-111M22.2 TADA2B CD302 CBX2 VEPH1 POLR1A RAB40B FCN3 PGAP1 C2CD3 PLEKHG2 PPP1R15B RRAGC GAPVD1 SELENOS HEATR1 KNTC1 CPSF2 MECP2
C19orf44 MTCO1P12 NPM1P17 MTRNR2L3 TET2 PRKAG1 KHNYN MAST4 YLPM1 ZNF611 CFAP68 IL17RA FAAP24 SHLD2P2 RP11-209M4.1 RP11-307A17.2 RP11-278L15.6 GAPDHP67 ENKUR CXCR2P1 RPS7P1 ZNF257 TOM1L1 CLEC4E UPF3B
ANKFN1 FBXO41 LIMS3 BTK RHPN2 CYP4F3 DCDC2 R3HCC1L PDE11A PHF8 FAR2P2 LMTK1 ADAP1 ITPKC GTF2H2C GCA P2RX1 MACIR HMGN2 KCTD21 EVA1C TYRO3 MICALL2 ZC3H4 PSMD4
D2HGDH TLE3 ZNF382 MCTP1 AXIN1 TUT7 AP1M1 DVL1 RAP2B AMT PEX6 ZNF142 FGFR1OP2 RNF24 GNAO1 NHSL3 PRPSAP1 UBE2W IRS4 TOP1 BCOR MAGT1 RFC1 TNFRSF1B ADIPOR1
TNPO3 PLEKHJ1 LOC102724594 STK17A EPHA7 FBRS ARIH1 DERL1 CAVIN2 SLC39A10 SLC45A4 IDE RHOF VCP ASTN2 SMG7 SEMA4B KIAA2013 TRAPPC1 PIGL FYB1 REPS2 LUC7L2 TOX4 NBEA
LRRFIP2 PIK3C2A DHX33 OSTM1 ISYNA1 ZNF471 ABCC5 GRK6 SENP3 MANF NCOR2 CKAP2 ADNP COPZ1 RBM12B ILF3 GOLGB1 UBE2D2 AC240274.1 EIF4A1 CHD1 AFDN TTC7B GNPTAB MRPS25
LCOR SPECC1 ROCK2 ASAP1 GSK3B MIGA1 NRGN SMARCC1 KCTD20 PPP6R3 HACD3 SLC7A1 AC024560.3 RBM20 VPS13C DCTN2 TANC1 SSX2IP HCFC1 PDHX AHCY LRBA ERICH3 CIRBP MTURN
VMP1 MTRNR2L6 MARCHF7 MTPN SYNCRIP USP24 RPL19 GFI1B CHP1 UBR4 BRD3 TAGLN2 SQSTM1 NAA50 PRKAR2B RC3H2 SPINT2 ATAD5 ATP5MC3 PTBP1 STAG2 ETS1 GNS HINT3 EMP2
SORL1 SRSF10 GOLM2 CAPN2 MGAT1 TMTC1 SCAND3 DHX9 RP11-56H16.1 DNM3 CYCSP11 ZC3HAV1 BNIP3L CT45A10 ZBTB4 NPM1P14 TAF1D DHCR24 RP11-247I13.6 GPR143YP MZT1P1 RP11-746P2.6 RPS24P14 WFDC9 DNAJC19P6
RP11-234B24.5 BNIP3P38 RP11-98D18.7 CYCSP2 RP11-375N9.2 RP5-967N21.7 RP11-457I16.4 MARCKSL1 RP11-69M1.1 RPS16 RP11-489M13.3 YPEL5P2 RP13-488H8.1 RAD21 ADCY9 MTCO3P24 RBM8A CIMAP2 RP3-521E19.3 RP11-139E19.2 RP4-700A9.1 RP11-561N12.8 RP11-296L22.7 RP1-125I3.4 RP11-487I5.4
GALP MTCYBP28 ZNF75A LUZP4P1 PCNPP4 RP11-533K9.3 RP11-361A23.2 PGLYRP3 ATXN3 OR10S1 RPL7AP71 TMSB4XP3 RPS3AP30 RP11-108M11.3 H2AZP6 WFDC10A CCNL1 STOM AC105443.2 AC090960.1 HNRNPDLP2 DNAJA1P6 OR8G5 CYP46A4P NDUFB11P1

Transcription factor: PKNOX1 (PBX/knotted 1 homeobox 1)
